Organism: Canis lupus familiaris
Source: Gene Ontology annotations
Aspect: molecular function
Evidence codes: IBA biological aspect of ancestor; IEA electronic annotation

Genes annotated directly (1):
- P2RY6: enables, IBA; IEA

GO term: G protein-coupled UDP receptor activity
Combining with a nucleotide and transmitting the signal to a heterotrimeric G-protein complex to initiate a change in cell activity, activated by UDP.
Identifier: GO:0045029
Parent terms: is a G protein-coupled pyrimidinergic nucleotide receptor activity
